filamentous growth of a population of unicellular organisms
Saccharomyces cerevisiae S288C, Gene Ontology annotations

The process in which a group of unicellular organisms grow in a threadlike, filamentous shape.

Identifier: GO:0044182
Parent terms: is a filamentous growth
Child terms with annotated genes: growth of unicellular organism as a thread of attached cells (75)
Aspect: biological process
Evidence codes: IEA electronic annotation; IMP mutant phenotype

Genes annotated directly (3):
- DSE1 (Dse1p): involved in, IEA
- FIG2 (Fig2p): involved in, IMP PMID:11027318
- FLO10 (Flo10p): involved in, IMP PMID:11027318

Further genes annotated to more specific terms (72):
ARF3, BMH1, BMH2, BUD2, BUD6, BUD8, CDC39, CDC42, DBR1, DFG10, DFG16, DFG5, DHH1, DIA1, DIA2, DIA3, DNF3, DSE2, ECM23, ELM1, EMP70, FLO11, FUS3, GAL83, GPA2,
GPB1, GPB2, GPG1, GPR1, HMS1, HMS2, IME1, ITR1, KSS1, MDS3, MEP2, MGA1, NCS2, NPR3, OSH3, PAM1, PDA1, PEA2, POF1, PTP1, RGA1, RIM20, RIM21, RXT2, SFG1,
SIP2, SKS1, SNF1, SOK2, SPA2, SPH1, SPT3, STE11, STE12, STE20, STE4, STE5, STE7, TEC1, TMN2, TMN3, TPK2, TPM1, UBA4, UME6, URM1, WHI3
